Dmrt1 (doublesex and mab-3 related transcription factor 1)
Mus musculus, ChIP-Atlas target genes

Method: ChIP-seq peaks within 1 kb of the transcription start site, averaged over public experiments; at most 1,000 genes are listed

Genes ranked by mean peak score (1000):
Flad1, Sp2, Pknox1, Rbm39, Cltc, Slc39a3, Denr, Cdk12, Wdr77, Atp5pb, Srf, Rps19, Ccdc50, Qrich1, G3bp1, Haspin, Akap11, Ddx20, Sharpin, Maf1, Mon1b, Gapvd1, Lamp1, Faf2, Epha7,
Rab5b, Fbh1, Ankrd16, Scamp5, Rhbdf2, Gnb2, Abhd2, Ttc14, Srr, Psmd5, Rps3a1, Eif4a3, Mapk14, Phf12, Psmb2, Sesn1, Kmt2a, Gm5165, Adnp, Nlk, Reep2, Brf1, Carnmt1, Supt5, Micu2,
Rraga, Adh4, Brd2, Rpl26, Slc35b4, Ctdsp1, Styxl1, Mdh2, Eppin, Nudt1, Vmac, Ndufa11, Ercc6l2, Dpf3, Atp8b2, Slc25a11, Rnf167, Gdi2, Rnf10, Src, Zcchc14, Gas2l3, Rab11fip3, Smg6, Jmy,
S100z, Kmt5c, Smarcad1, Arf3, Marchf7, Ice1, Spdl1, Cct8, Stxbp4, Cox11, Zbtb40, Zfp33b, Zwilch, Rpl4, Ube2d3, Tas1r1, Sec23ip, Nol9, Rnf146, Ankzf1, Tubb5, Kmt5b, Ndufv3, Dffa, Nsun3,
Mtf2, Rnf5, Mib2, Micos10, Zfp809, Ireb2, Gpatch3, Naa35, Ggnbp2, Phip, Ankhd1, Xcr1, Cenpt, Cdk2, Atp5f1b, Rps7, Gm51425, Yod1, Pold4, Evi5l, 4833439L19Rik, Myh10, Acly, Ssbp1, Atad5,
Ppp4r3b, Slc25a25, Ankfy1, Usf1, Banp, Abi1, Wdr27, 1600012H06Rik, Sugt1, Cdkn2d, Mms22l, Dnajb4, Uhrf2, H3c7, H2bc9, Srsf10, 3300002I08Rik, Lats2, Zfp566, Srp19, Tom1l2, Drc3, Lsm14a, P2rx7, Fubp1,
Ist1, Atp6v1g2, Tcf4, Calm3, Ikzf5, Gm6712, Acadsb, Prdx1, Tspyl1, Hspa4, Golm2, Ddhd2, Bmal1, Nherf1, Naa38, Cyb5d1, Rpl12, Lrsam1, Aldh1b1, Naa16, Rbm26, Bzw1, Ttc32, Btbd10, Sspn,
Odc1, Tbc1d10b, Slc39a7, Rxrb, Mylpf, Eif5, Sugp1, Mau2, Zzz3, Map3k7, Cwc22, Mre11a, Ankrd49, Phf5a, Aco2, Nptn, Cep70, Gm10033, Kmt5a, Tom1, Dbr1, Ogt, Rif1, Rbm15, Ube2d2a,
Timm22, Osbp, Septin7, Smco2, Dclre1b, Ap4b1, Thap1, Sult6b2, Rnpc3, Ccdc88a, Josd2, Tmem18, Haus6, Llgl1, Rpl7a, Med22, AB124611, Stk38l, Myef2, Ebag9, Mfsd8, Ctnnb1, Abhd18, Ubxn6, Hdgfl2,
Shbg, Luc7l2, Rfx1, Zfp317, Ift46, Matr3, Dnm2, Gtpbp1, Ldlrad4, Ptcd2, Mrps27, Xpc, Lsm3, Dolpp1, Aqp6, Puf60, Aars2, Rpl10a, Bcas3, Tmco1, B4galt3, Lrch4, Zfp691, Mob1a, Asb7,
Ston1, Tob2, Elmo2, Rpgrip1, Atxn7, Zfat, Tcf25, Cytip, Tspyl5, Nop14, Herc1, Grk4, Cplane2, Poglut3, Atf2, Calm1, Cic, Clptm1, Rfc2, Tcf3, Ncapg, Dffb, Cep104, Fyco1, Smc1b,
Crebzf, Zfp951, Stt3a, Lgals7, Tcerg1, Tasor2, Spsb3, Nubp2, Ngdn, Frg2f1, Foxj3, Opa1, Pten, Zfp619, Fut10, Zfp386, Trip12, Fbxo36, Smim10l1, Edrf1, Gsta4, Usp4, Btf3, Zc3h6, Chuk,
Enpp2, Rps6, Cpsf1, Cep350, Utp3, Zfp968, Zfp967, Zfp966, P2ry13, Rps28, Ndufa7, Ap4e1, Dedd, Atf7, Pibf1, Dis3, Rab21, 2010003K11Rik, Prdm9, Ncoa4, Srcap, Mbtps1, Coq9, Ciapin1, Mrps7,
Gga3, Trim50, Atp5mc3, Hexim2, Vps4b, Pnpla6, Nr3c2, Vps51, Ube2b, Ttll4, Kif21a, Ap1g1, Eloa, Cul3, Tmem134, Aip, Man2c1, Nol11, Btnl2, Rps15a, Prkaca, Glt8d2, Cenpu, Spg21, Fadd,
Lsg1, Slc39a9, Erh, Snx7, Krr1, Nuf2, Sipa1l1, Osbpl1a, Zfp960, Tubgcp5, Hfe, Mrpl44, Kctd5, Pafah2, Polr2e, Ndufs7, Rhog, Hells, Arhgap19, Fer1l5, Phb1, Eif2ak3, Clic4, Mrpl21, Ighmbp2,
Kat6b, Nfia, Rab33b, Spc25, Rictor, Mettl9, Hbp1, Nfatc2ip, Hsbp1, Pkn2, Tmem94, Ccdc57, Ube2j2, Fam135a, Mybl1, Zbtb2, Kpnb1, Sp1, Tfap4, Creld2, Alg12, BC004004, Slc15a4, Lactb, Relch,
Pign, Cdk17, Rpl27, Zfp143, Nsfl1c, Nfe2l1, Snx5, Ninl, Mgme1, Sobp, Mapk6, Ramac, Hnrnpl, Zkscan2, Ncln, Med6, Ltbp3, Wdr25, Wars1, Ptgr2, Arrdc4, Dlgap4, Med23, Pan2, Smg7,
Ints4, Rchy1, Kmt2d, Usp47, Ankrd13c, Gpr37, Zswim3, Acot8, Ino80, Gatad2a, Eef2, Zswim4, Dcp1a, Rc3h2, Ergic2, Zfp120, Vmn1r32, Zfp1001, Cand1, Stx16, Mrpl30, Mitd1, Dusp6, Def8, Ppip5k2,
Gin1, Smg8, Pbld2, Hnrnph3, Cul5, Taok1, Pkm, Rps26, Calr4, Tmem101, Ulk2, Asxl1, Ddost, Mettl16, Spp1, Sec62, Ccnf, Drg2, Npm1, Ccm2, Usf3, Ran, Dus1l, Srgap3, Atp6ap1,
Pcbp1, Ncam1, Fbxo40, Pex3, Eps15, Adat2, Upf3a, Frg1, Scrib, Gabpb2, Ccdc62, Atf6, 1110004F10Rik, Mmgt2, Dzip3, Cip2a, Khsrp, Slc39a13, Virma, Nenf, Sod3, Trappc2, Ofd1, Hk2, Ppp1ccb,
Ppp1cc, Gmppa, Nme1, Kpna2, Htra2, Slc25a4, Cdk5, Spred1, Ddx46, Etd, Traf2, Asmt, Eno1, Arhgef12, Tmem209, Ssmem1, Zmynd11, Nudt3, Dpy19l4, Wdr6, Mak16, Smg5, Cbln4, Natd1, Hspe1,
Hspd1, Calm2, Txnl4b, Dhx38, Dclk1, Tmbim6, Notch2, Ift74, Msl3l2, Cdc5l, Rgl2, Tma16, Ldha, Rnf4, Armc1, Gipc1, Fam76a, Rpp38, Tmem43, Chchd4, Ube2f, Golga3, N4bp2, Slc9a9, Smarca2,
Tars2, Zfp560, Eed, Tcf12, Rab11b, Aktip, Tmem156, Cacng2, Ric1, Katnb1, Tuba1b, Lrp6, Gpr142, Yipf2, Timm29, Srsf4, Magi1, Sort1, Nudt15, Ubr3, Dmrt1, Nudt2, Kif24, Trp53rkb, Zfp971,
B4galt1, Yipf3, Polr1c, Ythdf2, Plekhs1, Arid4a, Ptar1, Eif3f, Tfpt, Prpf31, Zfp654, Cggbp1, Tatdn3, Nsl1, Cks1b, Rad54l2, Dctn2, Pde1a, Rufy2, Mrtfb, Zfp236, Chmp6, Snx12, Gtf3c6, Mapkapk5,
Zfp91, Lpxn, Lims1, Exo5, Ska2, Prr11, Chordc1, Usp16, Foxp1, Jpt2, Itsn1, Cryzl1, Tab3, Gtf2h4, Fra10ac1, Gstm7, Gid8, Dido1, Wtap, Ddx39b, Stag3, Gpc2, Ddx18, Unk, Kctd14,
Usp3, Mtg1, Sphk2, Rpl18, Mrps18c, Helq, Acp2, Satb1, Ppp1r2, Dcaf10, Cct5, Atpsckmt, Camk2d, Rpl38, Kdm3b, Mtmr10, Strip1, Psmc2, Taco1, Klhl36, Rptor, Rmi1, Hnrnpk, Smndc1, Kcnj4,
Cd2ap, Zmym1, Pfn2, Heatr5a, Rab5c, Dnajc11, Dars1, Ncbp3, Frmd5, Btnl10, Rangap1, Ahctf1, Ciao3, Snrnp27, Hadh, Dmap1, Mrpl1, Akap1, Uspl1, Snrpd3, Gucd1, Snrpe, Zmym2, Gpatch8, Chaf1b,
Xtbd1, Zfp335, Trmu, Btbd8, Cd2bp2, Mrpl20, Hip1, AB010352, Msrb2, Fxn, Dstn, Usp30, Phkg1, Vamp4, Spata33, Chmp1a, Pgap2, Nup98, Kansl3, Cfap20, Zfp106, Ip6k2, Prelid2, Med4, Psmg3,
Nipsnap2, Galk2, Cops2, Mettl8, Dcaf17, Srrt, Ube2z, Stk4, H3c13, Mysm1, Cnksr3, Fbn1, Evl, Mrpl39, Mro, Get4, Sec22b, Tmem129, Tacc3, Acta2, Snrpg, Ssbp2, Nfyc, Hemk1, Necab1,
Nudt13, Gpbp1, Cnot10, Timm13, Slc9a1, Nvl, Lrrc75a, Ttc41, Hsp90b1, Srsf1, Zfp286, Rbms2, Cmss1, Rtraf, Mrps31, Commd4, Agl, Dcaf7, Tlr3, Srsf7, Polr1has, Polr1h, Ap2s1, Pola1, Mpc2,
Dcaf6, Icmt, Rara, Trp53rka, Gorasp2, Mrpl23, Uchl5, Ro60, Plac8l1, Kifc1, Zfp433, Gm32687, Cacybp, Psph, Cct6a, Bola1, Usp5, Tsc1, Pogz, Atad2, Wdr73, Rab6a, Proser1, Nhlrc3, Fam149b,
Ecd, Arl8b, Sar1b, Sfswap, Thap7, Kat6a, B230219D22Rik, Bckdk, Agk, Kpna4, Rbbp5, Snx17, Orc2, Eif2b4, Atxn2l, Zfp97, Shroom4, Septin4, Dhx33, Zmym5, Tmem183a, Ptpn4, Aga, Ubb, Ptpn9,
Prph2, Adprs, Tmbim4, Prpf4, Mov10, Cdc26, Wwox, Tmem222, Nploc4, Ankrd54, Ubc, Zfp931, Sf3a3, Lbr, Zfp11, Gm38396, B4galt7, Wdr36, Rmnd1, Dcph1, Arid1a, Nprl3, Otud7b, Calcoco1, Nup58,
Pabpn1, Klhl20, Slc33a1, Kdsr, Ncdn, AU040320, Ybey, Mcm3ap, Kazald1, Brwd1, Slbp, Ppp1r37, Rpl29, Tchp, Rassf2, Kdm3a, Hnrnpc, Rad51ap1, Ferry3, Psmd3, Amotl2, Spmap1, Ap3s2, Pradc1, Cct7,
Map3k3, Dmxl1, Alkbh3, Slc2a12, Arl8a, Gpr158, Ubap2l, Ltap1, St3gal5, Zfp341, Crebl2, Ppcdc, Sh3tc2, Polr2b, Noa1, Slc12a2, Vps18, Fam3c, Tmem250, Pum1, Bod1l, Tdrkh, Psmf1, Tmpo, Dnttip2,
Armc8, Tle3, Rrp15, Chlsn, Secisbp2l, Aaas, Rps20, Rfesd, Zc3h13, Mrpl12, Bms1, Stk11, Ppp6c, Tsn, Zcchc4, Pxmp2, Wnk1, Sbno1, Zfp869, Cnot1, Ash2l, Ajuba, Mis12, Derl2, Kdm2a,
Smarcal1, Lrrc59, Ndufaf1, Snrnp200, 1810024B03Rik, Kin, Atp5f1c, Gria1, Ciz1, Actr2, Mrps33, Zfp768, Prr14l, Rbm34, Dgke, Adrm1, Med1, Ints10, Ccng2, Yap1, Tma7, Ccdc51, Ssrp1, Wrap53, Trp53,
Cstf2t, Rap2a, Trim45, Prdx3, Arl4a, Rbm25, Foxk2, Zfp260, Rfc5, Cnpy3, Trmt10a, Nucleolin, Ankrd40, Trmt2a, Ranbp1, Dnaja4, 2210418O10Rik, Man2b2, Exosc10, Mettl25, Ccdc59, Fbxw8, Klhdc4, Cdk5rap1, Pcdh9,
Ppm1b, Pfdn5, Adgrl1, Mob4, Cox7a2, Chmp4b, Ppp2r5a, Glt6d1, Vdac3, Atxn2, Tpcn1, Snrpc, Drc10, Dynlt2a2, Dynlt2a3, Cetn3, Nup153, Ark2n, Zfp276, Vps9d1, Setd1a, Get1, Exoc2, Rbsn, Acsf3,
Kdm2b, Ppp1r7, Pask, Hsp90ab1, Dguok, Bloc1s6, Kdm4a, Casz1, Arhgef1, Tcte3, Lrrc2, Pomp, Npas4, Zfp609, Atxn1l, Cops3, Gtf2h2, Stx18, Rnf7, Copb2, Tut1, Dhx8, Mrpl35, Glce, Alg10
